Organism: Homo sapiens
Source: ChEA3 tissue library, breast
Content: genes co-expressed with the factor in samples of this tissue

Co-expressed genes (300):
NCOA6, PATL1, SERTAD2, SMG7, SCAF4, PROSER1, MED14, PSME3, CCNJ, SAP130, TARDBP, TPX2, LSM12P1, UBAP2L, NUCLEOLIN, ZBTB5, TM9SF4, EIF4G2, POM121C, STK35, LARP1, MAPRE1, USB1, BRPF3, RAB7A,
DDI2, UBQLN2, GORASP2, UTP4, UBQLN1, CSNK2A1, ZCCHC3, HNRNPUL1, NUP153, RNF4, ZBTB39, CDC123, BCORL1, CHAMP1, CDC25A, BUB1B, TACC3, CS, ASS1P12, NFYA, BTBD3, RNF38, GABRA3, DCAF1, E2F8,
NUP214, SLC25A44, TJP2, GTF3C4, TRIM32, RSL24D1P6, ARCN1, ATP2A2, PPTC7, TTI1, FOXM1, SMARCC1, CKAP5, UBE2K, POM121, PITPNB, PUDP, MKI67, RBM12, TRAF6, TFDP1, GANAB, MTF1, R3HDM1, SLC7A1,
CENPO, SEC61A2, KPNA4, OCLM, RNMT, KDM1B, SUV39H1, OTUD4, TAB2, XPO5, TEX261, AC006946.12, YTHDF3, ASXL2, NOLC1, FUT4, RNF111, PPRC1, DTL, RP5-864K19.6, ZFP91, B4GALT5, CBLL1, ANKRD52, SENP1,
HNRNPH3, DCAF12, CNOT1, TPM3, GATAD2B, ZBED4, RAD54L, CTD-2010I16.1, NEMP1, ERLIN1, STIL, MBTPS2, NSD2, RP11-598P20.3, HUWE1, DAG1, CCNK, EIF4EBP2, YWHAE, PHC1P1, RANBP9, XKR8, TUBGCP3, HASPIN, KLF3,
PPP3R1, PRMT2IP, RP11-571F15.2, RAB1A, COX10, BCL9, PRPS1P2, TWNK, DONSON, PRPF8, MTRNR2L6, AP000662.9, ABC13-48559800H2.1, STAU1, KIF23, TFG, UBP1, ATP5F1B, PIGCP1, ASXL1, CLINT1, CCDC134, RNF26, GEMIN4, CDK16,
ESPL1, SZRD1, THAP5P1, FOXJ3, RFX7, G3BP2, ZNF318, ZBTB21, CPSF7, FAM168B, GPATCH8, ARHGAP11A, TMEM185B, NIPA2, RP11-762I7.5, TRAF3, SRPK1, STX3, TXLNG, DHX35, KDM6A, SLC16A13, SEC24A, RHOA, PIP5K1A,
PIGU, RIPK2, TAF5L, MIEF1, CCDC6, CDCA5, RMI1, FOXJ2, SSRP1, ARHGAP19, WDCP, CDCA7, URB2, SLBP, PLK1, ATIC, CDK8, NCAPD3, MTRNR2L8, CLCN5, RP11-392O18.2, AC069282.6, HNRNPA3, MTFR2, CDC73,
KIF4A, RP11-123C21.1, IPO8, LSM12, RRM2, SYNJ1, NUP188, AATF, AMER1, TICRR, AURKAP1, SLC2A3P1, RAPH1, ACTG1P21, HCCS, NCAPH, CTPS1, PSAT1, AGO2, HNRNPA2B1, CDC23, MTCL2, RIMOC1, OSBP, SPIN4,
PAPOLA, HDAC1, NAF1, STAM, CSTF3, PSMD2, SIRPB1, PARP2, AP2B1, OSBPL11, PLEKHA8, RP1-229K20.5, SACK1D, ARF1, TRAPPC10, HSPA8P14, CDCA8, RP11-416L21.2, CSNK2A2, NCOA5, ZNF319, RACGAP1, TAF4, CDC7, ZFAND3,
KIAA1549, GSK3B, RTN3, POLR3B, SF3B4, TENT4A, CLP1, KLHL15, NDC1, EIF4G1, ZDHHC9, AP3M1, BUB1, S100A11, IGFBPL1, RPL29P24, SLC31A1, HMGA1, RP11-381E24.1, METTL4, PAICS, MTCO3P23, KIF18B, RP11-925D8.3, LBR,
RP11-792A8.3, FXR1, PPIF, KIAA0753, NIPA1, DHFRP1, CA5BP1, ANLN, NUP50, MTMR1, ACTR2, CSE1L, XXBAC-BPG32J3.22, RPL18AP7, HCFC1, TRIM25, KDM3A, TUBA1B, USP28, NUP160, UNC119B, JADE3, WNK1, RP11-157L3.6, ASIC1

Transcription factor: PLAGL2 (PLAG1 like zinc finger 2)
